Organism: Homo sapiens
Source: ChEA3 tissue library, cervix
Content: genes co-expressed with the factor in samples of this tissue

Co-expressed genes (300):
SNPH, TSPAN9, ORMDL3, DNAL4, COL9A2, PCDH19, ATOH8, ZBTB22, SDR9C7, PLPP1, CD81, EVA1B, ZCCHC24, LMO4, LCNL1, MAPKAPK2, ADAMTS14, SPSB1, FBH1, OSR2, FNDC1, MAP3K3, DDAH2, ALAD, VASN,
MEX3D, PCDHGA2, ZNF618, SSC5D, KIF3C, LDB1, SH3PXD2B, PRRX2, RAD21L1, TEAD2, LOXL1, ITM2C, PBXIP1, PDGFRB, KCTD2, TECTA, KEAP1, ANKRD35, PHF2, CLDN23, ANO10, ZBTB4, NBL1, ZNF436, COL1A1,
GPR161, MAPK10, MSRB3, STIMATE, CD99L2, NAB2, SAP30L, FMOD, IRS1, CYS1, ZNF521, CYP7B1, MAP7D1, APBB1, PCDHGB2, CRIP2, ADD1, BFSP1, PTPN21, UBTD1, SEPTIN2, CCDC102A, HOMER3, CKAP4, SCARF2,
RAB3IL1, INAFM1, PCDHGB3, TPM2, ZNF428, CNOT12, PCDHB5, CCDC107, ISLR, CYB5R3, RET, ZNF532, DMRT2, PCDHB4, KDR, PARVA, WBP1L, HABP4, RASL12, DCHS1, PER3, TESK1, PLEKHA4, VAT1, UBE2E3,
COL8A2, JCAD, GAS1, FOXL2, DKK3, SALL1, DIP2C, WWTR1, SFRP2, PNMA8B, CTD-2331H12.5, SGCE, PLPP4, SULF1, IL6ST, PCDHGB1, GNL1, NFATC4, DBX2, RARG, MAP6, MEGF10, CPXM1, C1QTNF5, POLDIP3,
PDZRN3, CDR2, C1QTNF1, CLIC4, MMP14, PCDHB7, RP11-578F21.10, MXRA5, LCA5, SLC2A12, NDN, THBS2, VCAM1, CYYR1, RECK, PGAP3, FOXJ2, FOXO1, PPP1R14A, PCDHGA4, THY1, PTGFR, FBLN1, CCDC92, RNF144A,
PCDHGA11, ADAM33, ZNF606, CYP39A1, PKIG, GSN, LRP1, WFS1, EMILIN1, MFGE8, FRZB, CYTH3, FBLN5, MAP1A, ESR1, MEX3B, UBQLNL, LRFN5, BACE1, TOX2, DEPP1, CTSF, TPST1, ZNF362, NR2F2,
FXYD1, C12orf75, AEBP1, TRADD, FAM90A11, FZD1, TENM4, MAPRE3, C1R, RP11-511H9.3, TRIB2, TRHDE, MXRA8, EPHB6, GPRASP2, VPS37D, TIMP2, CADM4, RTL8B, PTTG1IP, FNDC4, RAB35, ZNF704, NIPAL2, MMP16,
CNTN4, TTLL1, PRR16, EVC2, BAMBI, SERPINH1, HFM1, RNF11, SNCA, PCDHGB4, PTPRA, SNAP91, CAVIN3, SGCD, TLE1, COL6A2, MYO1D, METTL24, TCEAL2, LTBP2, KL, TULP3, MAGEL2, ZMYND11, RRBP1,
COL6A1, BGN, POSTN, CD248, ZNF491, PRDM4, DHRS12, SLC7A8, SCARB2, PIAS3, CTDSP2, ASAP3, ANXA6, RAB23, PTPN13, NRBP1, ZDHHC1, SERPINF1, MARCKSL1, PCDHA3, ADGRL4, HYDIN2, SHISA4, DPYSL3, AXIN2,
PCDHB3, CALM3, ADGRL2, PCDHGA3, C1QTNF7, TRO, CAPN6, AZIN2, SH3BGR, C1orf21, SEMA3C, COL14A1, PCDHGA7, ANGPTL2, NYNRIN, MID2, FZD7, WT1, SFRP1, RSPO1, RAB9B, RBMXP4, CNN3, MRC2, C1S,
RBM24, MRAS, RP11-137N23.1, TMX4, HPSE2, SGCB, CNRIP1, HSPB6, MDK, PKIA, SLC27A6, DYRK3, LAYN, SASH1, SNX9, LEPR, TMEM204, UBE2Q2, RP11-529A4.4, ZEB1, MKX, JAZF1, CTSO, DCBLD1, H2BW2

Transcription factor: TEF (TEF transcription factor, PAR bZIP family member)
